Exosome
Mus musculus, miEAA, RNALocate mature

microRNAs (355):
mmu-let-7a-5p, mmu-let-7b-5p, mmu-let-7c-1-3p, mmu-let-7c-5p, mmu-let-7d-3p, mmu-let-7d-5p, mmu-let-7e-5p, mmu-let-7f-5p, mmu-let-7g-5p, mmu-let-7i-5p, mmu-miR-100-5p, mmu-miR-101a-3p, mmu-miR-101b-3p, mmu-miR-103-3p, mmu-miR-106a-5p, mmu-miR-106b-3p, mmu-miR-106b-5p, mmu-miR-107-3p, mmu-miR-10a-5p, mmu-miR-10b-5p, mmu-miR-1187, mmu-miR-1188-5p, mmu-miR-1195, mmu-miR-1198-5p, mmu-miR-122-5p,
mmu-miR-124-3p, mmu-miR-125a-3p, mmu-miR-125a-5p, mmu-miR-125b-1-3p, mmu-miR-125b-2-3p, mmu-miR-125b-5p, mmu-miR-126a-3p, mmu-miR-126a-5p, mmu-miR-127-3p, mmu-miR-128-3p, mmu-miR-129-2-3p, mmu-miR-129-5p, mmu-miR-130a-3p, mmu-miR-130b-3p, mmu-miR-130b-5p, mmu-miR-132-3p, mmu-miR-133a-3p, mmu-miR-133b-3p, mmu-miR-134-5p, mmu-miR-135a-5p, mmu-miR-135b-5p, mmu-miR-136-5p, mmu-miR-137-3p, mmu-miR-138-5p, mmu-miR-139-3p,
mmu-miR-139-5p, mmu-miR-140-3p, mmu-miR-140-5p, mmu-miR-141-3p, mmu-miR-142a-3p, mmu-miR-142a-5p, mmu-miR-143-3p, mmu-miR-145a-5p, mmu-miR-146a-5p, mmu-miR-146b-5p, mmu-miR-148a-3p, mmu-miR-148b-3p, mmu-miR-149-5p, mmu-miR-150-5p, mmu-miR-151-3p, mmu-miR-151-5p, mmu-miR-152-3p, mmu-miR-155-5p, mmu-miR-15a-3p, mmu-miR-15a-5p, mmu-miR-15b-3p, mmu-miR-15b-5p, mmu-miR-16-1-3p, mmu-miR-16-5p, mmu-miR-17-3p,
mmu-miR-17-5p, mmu-miR-181a-1-3p, mmu-miR-181a-5p, mmu-miR-181b-5p, mmu-miR-181c-5p, mmu-miR-182-5p, mmu-miR-183-5p, mmu-miR-184-3p, mmu-miR-185-5p, mmu-miR-186-3p, mmu-miR-186-5p, mmu-miR-187-3p, mmu-miR-188-5p, mmu-miR-18a-3p, mmu-miR-18a-5p, mmu-miR-190a-5p, mmu-miR-190b-5p, mmu-miR-191-3p, mmu-miR-191-5p, mmu-miR-192-5p, mmu-miR-193a-3p, mmu-miR-193a-5p, mmu-miR-193b-3p, mmu-miR-194-5p, mmu-miR-195a-5p,
mmu-miR-196a-5p, mmu-miR-199a-3p, mmu-miR-199a-5p, mmu-miR-199b-3p, mmu-miR-19a-3p, mmu-miR-19b-3p, mmu-miR-1a-3p, mmu-miR-200a-3p, mmu-miR-200b-3p, mmu-miR-200c-3p, mmu-miR-202-3p, mmu-miR-203-3p, mmu-miR-204-5p, mmu-miR-205-5p, mmu-miR-206-3p, mmu-miR-207, mmu-miR-20a-3p, mmu-miR-20a-5p, mmu-miR-20b-5p, mmu-miR-210-3p, mmu-miR-211-5p, mmu-miR-212-3p, mmu-miR-214-3p, mmu-miR-215-5p, mmu-miR-218-5p,
mmu-miR-219a-5p, mmu-miR-21a-5p, mmu-miR-22-3p, mmu-miR-22-5p, mmu-miR-221-3p, mmu-miR-222-3p, mmu-miR-223-3p, mmu-miR-224-5p, mmu-miR-23a-3p, mmu-miR-23b-3p, mmu-miR-24-2-5p, mmu-miR-24-3p, mmu-miR-25-3p, mmu-miR-26a-5p, mmu-miR-26b-3p, mmu-miR-26b-5p, mmu-miR-27a-3p, mmu-miR-27b-3p, mmu-miR-28a-3p, mmu-miR-28a-5p, mmu-miR-290a-5p, mmu-miR-291a-5p, mmu-miR-291b-5p, mmu-miR-292a-5p, mmu-miR-296-3p,
mmu-miR-296-5p, mmu-miR-297a-3p, mmu-miR-297a-5p, mmu-miR-297b-3p, mmu-miR-297c-3p, mmu-miR-298-5p, mmu-miR-29a-3p, mmu-miR-29a-5p, mmu-miR-29b-1-5p, mmu-miR-29b-3p, mmu-miR-29c-3p, mmu-miR-29c-5p, mmu-miR-300-3p, mmu-miR-301a-3p, mmu-miR-301b-3p, mmu-miR-3099-3p, mmu-miR-30a-3p, mmu-miR-30a-5p, mmu-miR-30b-5p, mmu-miR-30c-5p, mmu-miR-30d-5p, mmu-miR-30e-3p, mmu-miR-30e-5p, mmu-miR-31-5p, mmu-miR-32-5p,
mmu-miR-320-3p, mmu-miR-322-3p, mmu-miR-322-5p, mmu-miR-323-3p, mmu-miR-324-3p, mmu-miR-324-5p, mmu-miR-325-3p, mmu-miR-326-3p, mmu-miR-328-3p, mmu-miR-329-3p, mmu-miR-330-5p, mmu-miR-331-3p, mmu-miR-331-5p, mmu-miR-335-3p, mmu-miR-335-5p, mmu-miR-337-3p, mmu-miR-337-5p, mmu-miR-338-3p, mmu-miR-338-5p, mmu-miR-339-3p, mmu-miR-339-5p, mmu-miR-340-3p, mmu-miR-340-5p, mmu-miR-341-3p, mmu-miR-342-3p,
mmu-miR-342-5p, mmu-miR-344-3p, mmu-miR-345-3p, mmu-miR-345-5p, mmu-miR-346-5p, mmu-miR-3473b, mmu-miR-34a-5p, mmu-miR-34b-3p, mmu-miR-34c-3p, mmu-miR-34c-5p, mmu-miR-350-3p, mmu-miR-351-5p, mmu-miR-361-5p, mmu-miR-362-3p, mmu-miR-362-5p, mmu-miR-363-3p, mmu-miR-365-3p, mmu-miR-367-3p, mmu-miR-370-3p, mmu-miR-374b-5p, mmu-miR-375-3p, mmu-miR-376b-3p, mmu-miR-376c-3p, mmu-miR-378a-3p, mmu-miR-378a-5p,
mmu-miR-379-5p, mmu-miR-380-5p, mmu-miR-381-3p, mmu-miR-382-5p, mmu-miR-384-3p, mmu-miR-384-5p, mmu-miR-409-3p, mmu-miR-410-3p, mmu-miR-411-5p, mmu-miR-421-3p, mmu-miR-423-3p, mmu-miR-423-5p, mmu-miR-425-3p, mmu-miR-425-5p, mmu-miR-433-3p, mmu-miR-433-5p, mmu-miR-434-3p, mmu-miR-449a-5p, mmu-miR-449c-5p, mmu-miR-450a-5p, mmu-miR-450b-3p, mmu-miR-451a, mmu-miR-452-5p, mmu-miR-455-3p, mmu-miR-463-3p,
mmu-miR-463-5p, mmu-miR-465b-5p, mmu-miR-465c-5p, mmu-miR-466a-3p, mmu-miR-466a-5p, mmu-miR-466b-3p, mmu-miR-466c-3p, mmu-miR-466d-3p, mmu-miR-466e-3p, mmu-miR-466f, mmu-miR-466f-3p, mmu-miR-466g, mmu-miR-466h-5p, mmu-miR-466i-3p, mmu-miR-467a-3p, mmu-miR-467a-5p, mmu-miR-467b-3p, mmu-miR-467c-5p, mmu-miR-467d-3p, mmu-miR-467e-5p, mmu-miR-467f, mmu-miR-467h, mmu-miR-468-3p, mmu-miR-470-5p, mmu-miR-484,
mmu-miR-486a-3p, mmu-miR-486a-5p, mmu-miR-488-5p, mmu-miR-489-3p, mmu-miR-491-5p, mmu-miR-494-3p, mmu-miR-495-3p, mmu-miR-497a-3p, mmu-miR-497a-5p, mmu-miR-499-5p, mmu-miR-500-3p, mmu-miR-501-3p, mmu-miR-501-5p, mmu-miR-503-3p, mmu-miR-503-5p, mmu-miR-504-5p, mmu-miR-509-3p, mmu-miR-511-5p, mmu-miR-5119, mmu-miR-532-3p, mmu-miR-532-5p, mmu-miR-542-3p, mmu-miR-542-5p, mmu-miR-543-3p, mmu-miR-544-3p,
mmu-miR-546, mmu-miR-547-3p, mmu-miR-551b-3p, mmu-miR-574-3p, mmu-miR-574-5p, mmu-miR-582-5p, mmu-miR-592-5p, mmu-miR-598-3p, mmu-miR-615-3p, mmu-miR-652-3p, mmu-miR-664-3p, mmu-miR-665-3p, mmu-miR-667-3p, mmu-miR-669c-5p, mmu-miR-669f-3p, mmu-miR-671-3p, mmu-miR-672-5p, mmu-miR-673-5p, mmu-miR-674-3p, mmu-miR-674-5p, mmu-miR-676-3p, mmu-miR-679-5p, mmu-miR-680, mmu-miR-682, mmu-miR-683,
mmu-miR-687, mmu-miR-690, mmu-miR-700-3p, mmu-miR-7005-5p, mmu-miR-703, mmu-miR-704, mmu-miR-706, mmu-miR-708-3p, mmu-miR-709, mmu-miR-712-5p, mmu-miR-744-3p, mmu-miR-744-5p, mmu-miR-7a-1-3p, mmu-miR-7a-5p, mmu-miR-7b-5p, mmu-miR-8095, mmu-miR-872-3p, mmu-miR-872-5p, mmu-miR-877-3p, mmu-miR-877-5p, mmu-miR-878-3p, mmu-miR-9-3p, mmu-miR-9-5p, mmu-miR-92a-3p, mmu-miR-93-3p,
mmu-miR-93-5p, mmu-miR-96-5p, mmu-miR-98-5p, mmu-miR-99a-5p, mmu-miR-99b-5p
